# neuromast hair cell development (GO:0035675)

Organism: Danio rerio
Source: FishEnrichr library GO Biological Process 2018
Set type: genes annotated to a Gene Ontology biological process

Genes (14):
tmem132e, insm1a, socs3a, atp6v0d1, mcoln1a, dcdc2b, atoh1a, s1pr2, tgfb1a, lrp5, stat3, cdh23, mcoln1b, slc44a4
